# Kasabach-Merritt syndrome

Organism: Homo sapiens
Source: DisGeNET, all sources
Class: Disease or Syndrome

Score below 0.1, mostly text-mined (6):
- ANGPT1 (angiopoietin 1)
- ANGPT2 (angiopoietin 2)
- THBD (thrombomodulin)
- VEGFA (vascular endothelial growth factor A)
- VEGFC (vascular endothelial growth factor C)
- GNA14 (G protein subunit alpha 14)

UMLS: C0221025
